# Tremor, Muscle

Organism: Homo sapiens
Source: DisGeNET, all sources
Class: Sign or Symptom

Score 0.3 or more (9):
- ACHE (acetylcholinesterase (Yt blood group))
- ADORA2A (adenosine A2a receptor)
- ADRB2 (adrenoceptor beta 2)
- ATP7A (ATPase copper transporting alpha)
- CHRM4 (cholinergic receptor muscarinic 4)
- CYP2D6 (cytochrome P450 family 2 subfamily D member 6 (gene/pseudogene))
- HTR1A (5-hydroxytryptamine receptor 1A)
- SCN8A (sodium voltage-gated channel alpha subunit 8)
- TRH (thyrotropin releasing hormone)

UMLS: C0235082
